response to X-ray
Rattus norvegicus, Gene Ontology annotations

Any process that results in a change in state or activity of a cell or an organism (in terms of movement, secretion, enzyme production, gene expression, etc.) as a result of X-ray radiation. An X-ray is a form of electromagnetic radiation with a wavelength in the range of 10 nanometers to 100 picometers (corresponding to frequencies in the range 30 PHz to 3 EHz).

Identifier: GO:0010165
Synonyms: response to X-ray radiation stimulus
Parent terms: is a response to ionizing radiation
Child terms with annotated genes: cellular response to X-ray (15)
Aspect: biological process
Evidence codes: IBA biological aspect of ancestor; IDA direct assay; IEA electronic annotation; IEP expression pattern; IMP mutant phenotype; ISO sequence orthology

Genes annotated directly (21):
- Anxa1 (annexin A1): involved in, IEP PMID:9269316
- Blm (BLM RecQ like helicase): involved in, IEA; ISO
- Casp3 (caspase 3): involved in, IEP PMID:18239382
- Ccnd1 (cyclin D1): involved in, IEP PMID:17148264
- Cdkn1a (cyclin-dependent kinase inhibitor 1A): involved in, IEP PMID:18413982
- Col2a1 (collagen type II alpha 1 chain): involved in, IEP PMID:17549535
- Fga (fibrinogen alpha chain): involved in, IEP PMID:4170424
- Hif1a (hypoxia inducible factor 1 subunit alpha): involved in, IEP PMID:15161688
- Hp (haptoglobin): involved in, IEP PMID:12379430
- Il7 (interleukin 7): involved in, IEP PMID:15799696
- Kars1 (lysyl-tRNA synthetase 1): involved in, IDA PMID:4001316
- Lig4 (DNA ligase 4): involved in, ISO
- Lrp2 (LDL receptor related protein 2): involved in, IDA PMID:12121845
- Pdxk (pyridoxal kinase): involved in, IEP PMID:2928487
- Pdxkl1 (pyridoxal kinase like 1): involved in, IEP PMID:2928487
- Rad51 (RAD51 recombinase): involved in, IEP PMID:17148264
- Thbd (thrombomodulin): involved in, IEP PMID:12057911
- Tp53 (tumor protein p53): acts upstream of or within, ISO | involved in, IEP PMID:17699727; IMP PMID:28834365; IEA
- Vwf (von Willebrand factor): involved in, IEP PMID:8811296
- Xrcc4 (X-ray repair cross complementing 4): acts upstream of or within, ISO | involved in, IBA; IEA; ISO
- Xrra1 (X-ray radiation resistance associated 1): involved in, ISO

Genes annotated directly: acts upstream of or within, ISO (9):
- Brca2 (BRCA2, DNA repair associated)
- Brcc3 (BRCA1/BRCA2-containing complex subunit 3)
- Ercc1 (ERCC excision repair 1, endonuclease non-catalytic subunit)
- Ercc6 (ERCC excision repair 6, chromatin remodeling factor)
- Ercc8 (ERCC excision repair 8, CSA ubiquitin ligase complex subunit)
- Lcn10 (lipocalin 10)
- Msh2 (mutS homolog 2)
- Pmaip1 (phorbol-12-myristate-13-acetate-induced protein 1)
- Xrcc2 (X-ray repair cross complementing 2)

Further genes annotated to more specific terms (15):
- Atm (ATM serine/threonine kinase)
- Ccnd2 (cyclin D2)
- Dbn1 (drebrin 1)
- Dnm2 (dynamin 2)
- Hamp (hepcidin antimicrobial peptide)
- Kat5 (lysine acetyltransferase 5)
- Lcn2 (lipocalin 2)
- Nipbl (NIPBL, cohesin loading factor)
- Nucks1 (nuclear casein kinase and cyclin-dependent kinase substrate 1)
- Prap1 (proline-rich acidic protein 1)
- Sfrp1 (secreted frizzled-related protein 1)
- Sfrp2 (secreted frizzled-related protein 2)
- Tp53bp1 (tumor protein p53 binding protein 1)
- Xrcc5 (X-ray repair cross complementing 5)
- Xrcc6 (X-ray repair cross complementing 6)
